# positive regulation of necroptotic process

Organism: Xenopus tropicalis
Source: Gene Ontology annotations
Aspect: biological process
Evidence codes: IBA biological aspect of ancestor

Any process that increases the rate, frequency or extent of a necroptotic process, a necrotic cell death process that results from the activation of endogenous cellular processes, such as signaling involving death domain receptors or Toll-like receptors.

Genes annotated directly (1):
- zbp1 (Z-DNA binding protein 1): involved in, IBA

Identifier: GO:0060545
Parent terms: is a regulation of necroptotic process; is a positive regulation of programmed necrotic cell death
Regulates: positively regulates necroptotic process
